GCC2
Homo sapiens, miEAA, NPInter mature

microRNAs (11):
hsa-miR-335-3p, hsa-miR-135b-3p, hsa-miR-193b-3p, hsa-miR-3116, hsa-miR-766-3p, hsa-miR-186-3p, hsa-miR-103b, hsa-miR-4327, hsa-miR-135a-5p, hsa-miR-570-3p, hsa-miR-454-3p
